# increased circulating interleukin-4 level

Organism: Mus musculus
Source: Mouse Genome Informatics, Mammalian Phenotype annotations of single-gene genotypes

increase in the amount in the blood of a soluble factor produced by activated T-cells that induces the expression of MHC class II genes and FC receptors on B-cells and causes their proliferation and differentiation; it also acts on T-cells, mast cells and several other hematopoietic lineage cells

Genes whose perturbation gives this phenotype (14):
- Mta2 (metastasis-associated gene family, member 2): Mta2<tm1.1Yzha>/Mta2<tm1.1Yzha> PMID:18353770
- Zfp35 (zinc finger protein 35): Zfp35<tm1Naka>/Zfp35<tm1Naka> PMID:19783676
- Clec4a2 (C-type lectin domain family 4, member a2): Clec4a2<tm1Yiw>/Clec4a2<tm1Yiw> PMID:18204462
- Ppia (peptidylprolyl isomerase A): Ppia<tm1Lubn>/Ppia<tm1Lubn> PMID:15308100
- Il4ra (interleukin 4 receptor, alpha): Il4ra<tm1Fbb>/Il4ra<tm1Fbb> PMID:18220315; Il4ra<tm2Tch>/Il4ra<tm2Tch> PMID:19770271
- Irf1 (interferon regulatory factor 1): Irf1<tm1Cwe>/Irf1<tm1Cwe> PMID:9379011
- Foxp3 (forkhead box P3): Foxp3<tm1Tch>/Y PMID:16275384
- Gnai2 (G protein subunit alpha i2): Gnai2<tm1Lbi>/Gnai2<tm1Lbi> PMID:17242370
- Prap1 (proline-rich acidic protein 1): Prap1<tm1Lex>/Prap1<tm1Lex> PMID:32629119
- Hexb (hexosaminidase B): Hexb<tm1Rlp>/Hexb<tm1Rlp> PMID:14722612
- Colgalt2 (collagen beta(1-O)galactosyltransferase 2): Colgalt2<tm1.1Hwei>/Colgalt2<tm1.1Hwei> PMID:30355948
- Nlrp3 (NLR family, pyrin domain containing 3): Nlrp3<tm3.1Hhf>/Nlrp3<+> PMID:22558291
- Il27ra (interleukin 27 receptor, alpha): Il27ra<tm1Mak>/Il27ra<tm1Mak> PMID:15004160
- Pip4k2c (phosphatidylinositol-5-phosphate 4-kinase, type II, gamma): Pip4k2c<tm1b(KOMP)Wtsi>/Pip4k2c<tm1b(KOMP)Wtsi> PMID:27313209

Identifier: MP:0008602
Synonyms: increased circulating B cell stimulatory factor-1 level; increased circulating B-cell growth factor-1 level; increased circulating B-cell growth factor-I level; increased circulating B-cell proliferating factor level; increased circulating B-cell stimulating factor-1 level; increased circulating B-cell stimulatory factor 1 level
Parent terms: is a abnormal circulating interleukin-4 level; is a increased circulating interleukin level; is a increased interleukin-4 level
